Organism: Rattus norvegicus
Source: Gene Ontology annotations
Aspect: molecular function
Evidence codes: IBA biological aspect of ancestor; IDA direct assay; IEA electronic annotation; ISO sequence orthology; ISS sequence or structural similarity

Genes annotated directly (4):
- ENSRNOG00000063421: enables, IEA
- Pklr: enables, IDA PMID:18062843; IDA PMID:1834654; IDA PMID:4273555; IDA PMID:4353083; 5 more
- Pkm: enables, IDA PMID:10734049; IDA PMID:1883388; IDA PMID:4273555; IEA; 3 more
- Pkml1: enables, IEA; IBA

GO term: pyruvate kinase activity
Catalysis of the reaction: ADP + H+ + phosphoenolpyruvate = ATP + pyruvate.
Identifier: GO:0004743
Parent terms: is a phosphotransferase activity, alcohol group as acceptor
